Organism: Homo sapiens
Source: ChEA3 tissue library, colon
Content: genes co-expressed with the factor in samples of this tissue

Co-expressed genes (300):
ZCCHC24, SMTN, KANK2, TNS1, FLNC, DIXDC1, CACNA1C, RAB23, DES, TGFB1I1, ARHGAP10, PDZRN3, PLPP7, FHL1, JCAD, TLN1, SOBP, TAGLN, ZEB1, SVIL, SPEG, CACNA1H, FLNA, PDZRN4, PGM5,
TBC1D1, PDLIM7, DMPK, MYLK, ITGA7, MAB21L2, RBPMS, CPXM2, CRTAP, FYCO1, IRAG1, EPHA6, RAMP1, ATP1A2, HSPB8, ACTG2, METTL24, CSRP1, ATP2B4, MSRB3, SORBS1, CTSF, FGFR1, FERMT2, SAMD4A,
ARHGAP6, SEMA4C, MYH11, ZNF853, POPDC2, PLXNB3, PKD2, NPTX1, ADARB1, ADCY5, NIBAN1, TPM2, MXRA7, KCNH2, MYL9, WWTR1, PPP1R12B, KCNMA1, DIP2C, DPYSL3, AMOTL1, KCTD15, PALLD, AOC3, ANK2,
STON1, COL6A1, CCDC102A, CNN1, MRGPRF, BAG2, MASP1, SCMH1, DDR2, BOC, ARHGEF17, RNF150, ACTA2, AKT3, HLF, CASQ2, SHISAL1, BNC2, SRF, TGFBR3, MTCL1, AHNAK2, LMO3, CALD1, MPDZ,
TNC, PRUNE2, SYNM, GRIK5, COL6A2, FAT4, ARHGEF25, DNAAF9, MYOCD, CCDC69, JAM3, LIMS2, CFL2, ITGA1, AC013461.1, TMTC1, LRCH2, ROR2, HDAC4, TACR2, CTIF, FBXO32, GUCY1A1, TRBV26OR9-2, NCS1,
NT5DC3, ABL1, CACNA2D1, THBS4, SYNPO2, NACC2, MICU3, CAP2, FOXP2, RASSF8, PBX3, CBX7, CHRM2, ZMYND11, HCFC2, DUSP3, LRIG1, LMOD1, ADGRB3, ENOX1, JPH2, ADAM33, RUSC2, TSPYL5, MEIS1,
ASB5, GAS1, MESTP1, CAMK2G, CAB39L, SLC8A2, AC005588.2, HAND2, PCDHB12, PSD, MGP, PTPRM, C7, EBF4, MICALL1, HIPK3, ADGRA2, GUCY1B1, NXPH3, TACC1, KLHL5, GALNT17, EMILIN1, CD81, FXYD6,
MYOM1, RSPO2, SYDE1, CPED1, DPP6, SETBP1, ANTXR2, FILIP1, PPP1R12A, DMD, MTURN, PARVA, CSPG4, MTSS2, RBFOX3, PRDM6, SLC8A1, LAMB2, SLMAP, PEG3, CLMP, SNX18, TSPAN2, DRP2, BMERB1,
SCN7A, CCDC136, NGB, SORBS2, CILP, TMOD1, AC004076.9, PCDHGA9, ZBTB4, RBPMS2, RYR2, PTGER3, SSC5D, PIP5K1C, NRP2, VCL, EVC2, CD99L2, CHRDL1, CLIP4, TMEM43, PRICKLE2, PRNP, BOK, CORO1C,
SLC25A12, DISP1, ITPR1, RBFOX2, PARD3B, OLFML2A, CDH19, HTRA1, JAZF1, ENAH, DCHS1, PCDH7, TMEM35A, SLC26A10P, MAP7D1, TNS2, COL6A3, RHOQ, CCBE1, STARD9, LAMC1, PPP3CB, PDLIM3, NECAB1, CDON,
KRABD3, GRIK3, PTCHD1, ILK, PLCD4, GID4, SDC3, KIAA0408, PCDHB18P, FBXL5, DZIP1, ZNF362, RNF180, PLN, RP11-315D13.1, EPM2A, EPHA7, PTGIS, KLHDC8B, HHIPL1, CAVIN2, NRXN3, CAVIN1, FNDC1, BCL2L2,
LAYN, PRDM11, GALNT15, APBB1, PPP1R12C, DCLK2, PKIG, FBXO30, DSTN, AC002366.3, PCDHB15, SLC12A4, GFRA1, RP11-358D17.1, POPDC1, RERG, MITF, RBMS1, MAMDC2, GLIS2, ZNF25, RASL12, GYG1, PHLDA3, NEXN

Transcription factor: ZBTB47 (zinc finger and BTB domain containing 47)
